Organism: Schizosaccharomyces pombe
Source: PomBase single-locus phenotype annotations

Genes whose perturbation gives this phenotype (1):
- grc3 (polynucleotide kinase Grc3): grc3-7 (unknown, Not assayed or wild type, Northern assay) PMID:21385875

Further genes annotated to more specific terms (1):
cid14

Phenotype: decreased mature 5.8S rRNA level
A cell phenotype observed in the vegetative growth phase of the life cycle in which the amount of the mature 5.8S rRNA measured in a cell is lower than normal.
Identifier: FYPO:0001138
Synonyms: decreased 5.8S rRNA level during vegetative growth; decreased mature 5.8S rRNA level during vegetative growth; decreased mature 5.8S rRNA transcript level; reduced mature 5.8S rRNA level
Parent terms: is a decreased RNA level during vegetative growth; is a altered rRNA or precursor level
Child terms with annotated genes: decreased polyadenylated 5.8S rRNA level (1)
